inosine catabolic process
Rattus norvegicus, Gene Ontology annotations

The chemical reactions and pathways resulting in the breakdown of inosine, hypoxanthine riboside, a nucleoside found free but not in combination in nucleic acids except in the anticodons of some tRNAs.

Identifier: GO:0006148
Synonyms: inosine breakdown; inosine catabolism; inosine degradation
Parent terms: is a inosine metabolic process; is a purine ribonucleoside catabolic process
Aspect: biological process
Evidence codes: IBA biological aspect of ancestor; IDA direct assay; IEA electronic annotation; ISO sequence orthology

Genes annotated directly (4):
- Urad (ureidoimidazoline (2-oxo-4-hydroxy-4-carboxy-5-) decarboxylase): involved in, ISO
- Xdh (xanthine dehydrogenase): acts upstream of or within, IDA PMID:1619276 | involved in, IDA PMID:1619276; IEA; ISO
- Pnp (purine nucleoside phosphorylase): acts upstream of or within, ISO | involved in, IBA; ISO
- Urah (urate (5-hydroxyiso-) hydrolase): involved in, IEA
